Organism: Xenopus laevis
Source: Xenbase phenotype annotations

Genes whose perturbation gives this phenotype (4):
- cav1.L (caveolin 1 L homeolog): morpholino injection PMID:33020520
- htt.S (huntingtin S homeolog): morpholino injection PMID:26192473
- cav1.S (caveolin 1 S homeolog): morpholino injection PMID:33020520
- htt.L (huntingtin L homeolog): morpholino injection PMID:26192473

Phenotype: abnormal motor neuron morphology
Any unspecified morphological anomaly of the motor neuron, such as, for example, abnormal shape or colour.
Identifier: XPO:0102765
Synonyms: abnormal morphology of motor neuron
